Organism: Homo sapiens
Source: Harmonizome dataset GeneRIF Biological Term Annotations
Set type: biological term
Association: gene-biological term associations from literature-supported statements describing functions of genes
Measurement: association by literature curation

Genes (16):
- FAS (Fas cell surface death receptor)
- MIR19A (microRNA 19a)
- CDH1 (cadherin 1)
- HSPA5 (heat shock protein family A (Hsp70) member 5)
- FASLG (Fas ligand)
- ABCB1 (ATP binding cassette subfamily B member 1)
- STAT3 (signal transducer and activator of transcription 3)
- CDKN1A (cyclin dependent kinase inhibitor 1A)
- BARD1 (BRCA1 associated RING domain 1)
- PMAIP1 (phorbol-12-myristate-13-acetate-induced protein 1)
- MCL1 (MCL1 apoptosis regulator, BCL2 family member)
- GRN (granulin precursor)
- STAT1 (signal transducer and activator of transcription 1)
- EIF2AK3 (eukaryotic translation initiation factor 2 alpha kinase 3)
- IGF1R (insulin like growth factor 1 receptor)
- STAT5A (signal transducer and activator of transcription 5A)

Gene set: vorinostat
